# MYT1 (myelin transcription factor 1)

Organism: Homo sapiens
Source: ChEA3 tissue library, adipose
Content: genes co-expressed with the factor in samples of this tissue

Co-expressed genes (300):
EIF5AP2, RP11-85G20.2, PKLR, EEF1A1P10, RP1-136J15.5, RANP5, RANP6, VPS35P1, ATP6V1E1P1, RP11-567G24.1, HSPD1P8, EEF1A1P7, EEF1A1P38, EEF1A1P15, AC068137.13, RP11-30M20.1, BTF3P4, RP11-543B16.2, CTD-2061E19.1, TECRP2, RPL4P4, RPS4XP19, AC108039.1, EEF1A1P17, RP11-215P8.1,
COX5BP1, RP11-286H14.4, RP11-252I13.1, RP3-406A7.3, RP11-104D3.2, RP11-389O22.4, EXOC5P1, DCAF8L2, TCP1P1, RP11-272G22.2, RP11-77P16.1, CTD-2122P11.1, ATP5F1AP7, RP11-154D3.1, RP11-343B5.1, RP11-440K22.1, RPL36AP6, RPS8P3, RPS19P1, PA2G4P2, RPS8P6, RPS17P2, AC114755.4, RP11-458F8.3, AC104076.2,
RP11-313E4.1, RP11-229A12.2, CTD-2102P23.1, RP11-7D5.2, FOXJ1, RBMXP1, RPSAP25, CYCSP33, RPL5P29, RPL29P24, RP1-182O16.1, SP3P, ATP5F1BP1, RP11-204K16.1, AC006445.6, RP11-356M20.1, RP11-126D17.1, RP11-379K17.5, ATP5MC2P1, AC009413.2, RP11-829H16.2, RPL17P51, AC079305.5, RNF5P1, WNT7A,
VEZF1P1, RPL31P11, RP11-329A14.2, RPSAP28, AC010492.2, COP1P1, EEF1A1P29, RPSAP23, AF131215.1, RP11-214N15.5, RP1-22N22.1, YWHAEP5, RPL7AP60, RP11-369G6.2, RP3-406A7.1, CTC-398G3.2, RPL12P21, BTF3P7, CTB-85P21.1, SBF1P1, RPS4XP21, DDX6P1, RPL10L, MTND5P10, EEF1B2P2,
RPL17P20, LGI3, H3P38, RPSAP11, NPM1P43, RPL21P13, AC017079.3, CCT4P1, CCT5P2, AC099535.4, RP11-296A18.5, RPSAP31, HLA-G, RP11-147K6.2, KRT19P1, DYNLL1P3, RPL24P4, PKMP4, RP11-77I22.4, PRKAR1AP1, PSMC1P11, RP11-265B8.5, CTC-448F2.3, RP3-417G15.1, HNRNPKP1,
PIN4P1, RP11-347H15.2, CYCSP48, BTF3L4P3, RP13-75G22.1, EIF5AP4, TUBB8P9, MEMO1P3, RP11-538P18.1, TBCAP1, AC016716.1, EEF1A1P16, SFTA3, DHX9P1, AC125238.2, ENTR1P2, RPS23P7, RP11-347C18.1, SUCLA2P3, HNRNPCP10, CNOT7P1, SOCS5P5, KRT8P5, RP1-146I3.1, LA16C-3G11.7,
TBPL2, AC026271.5, PPP1R14BP2, KRT18P43, RPL12P4, AC016712.2, RPS15AP9, HNRNPA1P18, KB-1205A7.1, RPL34P33, PMPCAP1, RPL7P57, RP11-138H8.4, RPL7P5, PROS2P, SETP1, UBBP4, RP11-543E8.2, RPS15AP25, BTF3L4P1, HSPD1P2, GS1-590J6.2, ARL6IP1P1, RP4-775C13.1, RP4-803A2.1,
RPL7AP38, SLC31A1P1, RP11-641C17.1, RPS3AP22, IGBP1P4, SLC25A5P8, RP11-452K20.1, RP11-164H5.1, BIRC8, RPS4XP10, RP11-109P14.8, RP5-854E16.2, RPL21P6, BRD7P5, YWHABP1, AFG3L2P1, AC092573.2, TCEA1P3, SMARCE1P3, RHBDF1P1, RPL4P3, RP11-759L5.2, VTI1BP1, SNX6P1, NACA3P,
CTAGE10P, HNRNPA3P2, CTD-2200P10.1, MYL6P2, RP11-307I14.2, SLC25A5P5, HNRNPH1P2, RPL7P11, CTD-2501O3.2, RP11-429H5.1, RPLP0P11, SEPTIN7P7, RPS4XP17, RP11-388B24.4, PTBP1P, EEF1GP3, RPL10P1, SEPTIN7P8, HMGN2P40, AC091654.7, PSMD8P1, TUBB8P6, RP11-490K7.1, EIF3LP3, RP11-241J12.3,
VTI1BP3, TUBB4BP7, RPL18P13, YWHAQP7, TUBB8, RAB6C, PGK1P2, AC009502.1, PFN1P1, SUMO1P1, RP11-265G8.3, RP4-570O12.2, EIF4A1P6, RP11-166J22.1, RPS7P6, RP6-218J18.2, RP11-512F24.1, RP11-90H3.1, AHCYP7, RP11-305L7.5, RP11-730G20.2, RP11-51O6.1, TUBAP2, SEC14L3, RPS4XP6,
PA2G4P1, NPM1P49, VDAC1P5, NPM1P52, OLA1P1, MTHFD1P1, NUS1P4, RP11-481K9.4, TUBB1P1, RPL36AP21, RP11-676M6.1, PEBP1P2, PKMP1, AC092569.2, SRP72P1, PABPC1P10, SLC34A2, NPM1P46, PON1, ZFAND6P1, NACA4P, UBBP1, CTNNA1P1, CDC42P5, TUBB4BP2,
USP12PY, NUFIP1P1, GAPDHP29, RP11-28P17.3, HNRNPA1P64, SLC25A5P1, RP4-580O19.2, HSPD1P7, EIF5P1, RP11-447H19.1, RP11-446E9.1, RP1-241P17.4, RP11-804H8.5, NUTF2P7, IMMTP1, RP3-510O8.3, RP11-334L9.1, RP1-3E10.2, RP5-836E8.1, CTA-714B7.4, RP11-643G16.3, PABPC3, RP11-39C10.1, SCDP1, HLA-DRB8
